peroxisome fission (GO:0016559)
Mus musculus, miEAA, GO Annotations indirect mature

microRNAs (7):
- mmu-miR-362-5p
- mmu-miR-15a-5p
- mmu-miR-324-3p
- mmu-miR-301b-3p
- mmu-miR-17-5p
- mmu-miR-694
- mmu-miR-26a-5p
